Compound: PD231533
Species: Homo sapiens
Database: Probes & Drugs

Targets (5):
- AMPC: biochemical pActivity 5.65
- LMNA (lamin A/C): biochemical pActivity 7.85
- MAPK1 (mitogen-activated protein kinase 1): biochemical pActivity 4.4
- MAPT (microtubule associated protein tau): biochemical pActivity 4.88
- RORC (RAR related orphan receptor C): biochemical pActivity 5.1
